GO term: RNA polymerase I preinitiation complex assembly
Species: Candida parapsilosis CDC317
Database: Gene Ontology annotations
Description: The formation of a large multiprotein-DNA complex that self-assembles on gene promoter through the sequential recruitment of the general initiation factors that compose the preinitiation complex (PIC) (which includes including UBF, SL1, RRN3 and TBP in human). The PIC engages RNA polymerase I on its DNA template strand and sparks polymerization of the first few RNA nucleotides.
Identifier: GO:0001188
Synonyms: RNA polymerase I transcriptional preinitiation complex assembly
Parent terms: is a transcription preinitiation complex assembly; part of transcription initiation at RNA polymerase I promoter
Aspect: biological process
Evidence codes: IEA electronic annotation

Genes annotated directly (1):
- CPAR2_212200 (uncharacterized protein): acts upstream of or within, IEA
